Organism: Homo sapiens
Source: miEAA, miRTarBase mature

microRNAs (16):
hsa-miR-4739 hsa-miR-1247-3p hsa-miR-6130 hsa-miR-6129 hsa-miR-1321 hsa-miR-4537 hsa-miR-4756-5p hsa-miR-6883-5p hsa-miR-6827-5p hsa-miR-4510 hsa-miR-4728-5p hsa-miR-149-3p hsa-miR-6133 hsa-miR-6127 hsa-miR-3175 hsa-miR-6785-5p

microRNA set: ATP6V1B1
